# PMC4992865-srep31603-s5.xls-CD8 0-JAK2 JAK2

Organism: Homo sapiens
Source: Enrichr library Rummagene kinases
Set type: gene sets mined from supplementary tables of open-access papers
Resource: https://rummagene.com/

Genes (152):
ABL2, AFF1, AFF4, AKAP11, AKT1, AKT3, AR, ASCC3, ATM, BATF3, BCL3, BCL6, BDP1, BIRC6, BPTF, BRCA1, CCL5, CCND1, CCR5, CDC25B, CDC34, CDC42, CDK12, CDK6, CDK9,
CDKN1B, CEBPB, CHEK1, CKB, CNOT1, COPS5, CSF2RA, CSNK2A2, DCP1A, DHX9, DNAJA3, DNAJB9, DPYSL2, DYNC1H1, EGFR, EIF3J, ELF4, EP300, EPHA2, ERBB2, ERBB3, ESR1, ESR2, ETS1, FCER1G,
FCGR2A, FOXO3, FRYL, FSTL3, GCN1, GOLGA3, GOLGA4, GSK3B, H2AX, HDAC2, HIVEP1, HMGB1, HNF4A, HSPA1A, HSPA8, HTT, HUWE1, IGF1R, IKBKE, IKBKG, IL6ST, IRS1, ITCH, JAK2, JUNB,
JUND, KCNA2, KDM5A, KIF20B, KIF5B, LNPEP, LYST, MAFK, MAPKAP1, MECP2, MED1, MGA, MIA3, MIF, MNAT1, MYB, MYCBP2, MYH9, MYL6, NCOA1, NCOR1, NCOR2, NDUFA13, NFKB1, NFKB2,
NR3C1, NR6A1, NRIP1, NUCLEOLIN, NUDT21, PARP1, PGR, PIAS1, PIK3R1, PIN1, PKD1, PML, PNRC2, POLR2F, PPARD, PPARG, PRKCZ, PRKDC, PTK2, PTK2B, PTMS, RANBP2, RARA, RB1, RBBP7,
RBM48, RELA, RORA, RPS21, RUNX1, SLC35G3, SLC35G4, SLC35G5, SLC35G6, SMAD1, SMAD4, SMAD9, SMARCA4, SMG6, SNRPE, SRC, SRRM2, STAT3, STAT5A, STMN1, SYK, TAF1, TAF1L, TERT, TRIP11,
UBE2I, ZBTB6

Study: PMC4992865
